Organism: Mus musculus
Source: MSigDB 2026.2.Mm, Mammalian Phenotype Ontology

Members (15):
- Tcof1 (treacle ribosome biogenesis factor 1)
- Scube1 (signal peptide, CUB domain, EGF-like 1)
- Cfl1 (cofilin 1, non-muscle)
- Lmo4 (LIM domain only 4)
- Nodal (nodal growth differentiation factor)
- Rad54l2 (RAD54 like 2 (S. cerevisiae))
- Sec23a (SEC23 homolog A, COPII coat complex component)
- Trim71 (tripartite motif-containing 71)
- Cnbp (cellular nucleic acid binding protein)
- Lep (leptin)
- Ovol2 (ovo like zinc finger 2)
- Lemd2 (LEM domain containing 2)
- Thoc6 (THO complex 6)
- Ambra1 (autophagy/beclin 1 regulator 1)
- Trp53bp2 (transformation related protein 53 binding protein 2)

Set: MP_ABNORMAL_EMBRYONIC_NEUROEPITHELIAL_CELL_PROLIFERATION
any anomaly in the ability of the cells of the embryonic neuroepithelium to undergo expansion by cell division
Exact source: MP:0012704
